Structure: preputial gland of female
Species: Mus musculus
Database: Alliance of Genome Resources curated wild-type expression
Identifier: EMAPA:30711
Parent terms: is a preputial gland; part of preputial swelling of female; part of prepuce of female
Aspect: anatomical structure

Genes expressed here (10):
- Cxcl14 (C-X-C motif chemokine ligand 14): (TS21, RNA in situ)
- Dsc3 (desmocollin 3): (TS21, RNA in situ)
- Dsg2 (desmoglein 2): (TS21, RNA in situ)
- Gja1 (gap junction protein, alpha 1): (TS21, RNA in situ)
- Hoxb13 (homeobox B13): (TS21, RNA in situ)
- Lef1 (lymphoid enhancer binding factor 1): (TS21, RNA in situ)
- Mybpc1 (myosin binding protein C, slow-type): (TS21, RNA in situ)
- Shox2 (SHOX homeobox 2): (TS21, RNA in situ)
- Tfap2c (transcription factor AP-2, gamma): (TS21, RNA in situ)
- Tspan12 (tetraspanin 12): (TS21, RNA in situ)
